Relations of Homo sapiens TBXAS1 in MSigDB transcription factor motif sets, through Pathway Commons

TBXAS1 has its expression controlled by BPTF; CEBPA; DBP; ESRRA; FOXA1; FOXC1; FOXF2; FOXJ2; HNF1A; JUN; LEF1; MAFG; NFE2; NFE2L1; NFE2L2; OR5I1; POU2F1; POU3F2; SPI1.